Cyanosis
Homo sapiens, DisGeNET, curated associations

UMLS: C0010520
Class: Sign or Symptom

Associated genes (4):
- CYB5R3 (cytochrome b5 reductase 3): score 0.43; CTD; 1 papers
- ADRA2B (adrenoceptor alpha 2B): score 0.30; CTD; 1 papers
- HBB (hemoglobin subunit beta): score 0.30; CTD; 1 papers
- TGFB2 (transforming growth factor beta 2): score 0.30; CTD; 1 papers
